Gene set: sodium ion homeostasis (GO:0055078)
Species: Caenorhabditis elegans
Database: WormEnrichr library GO Biological Process 2018
Set type: genes annotated to a Gene Ontology biological process

Genes (10):
nkb-3, catp-3, eat-6, nkb-1, catp-2, catp-4, nkcc-1, B0303.11, catp-1, nkb-2
